# 1-acylglycerol-3-phosphate O-acyltransferase activity (GO:0003841)

Organism: Homo sapiens
Source: miEAA, GO Annotations indirect mature

microRNAs (519):
hsa-let-7a-2-3p, hsa-let-7a-5p, hsa-let-7b-5p, hsa-let-7c-5p, hsa-let-7d-5p, hsa-let-7e-3p, hsa-let-7e-5p, hsa-let-7f-5p, hsa-let-7g-3p, hsa-let-7g-5p, hsa-let-7i-5p, hsa-miR-1-3p, hsa-miR-100-3p, hsa-miR-100-5p, hsa-miR-103a-2-5p, hsa-miR-106b-5p, hsa-miR-1200, hsa-miR-1224-3p, hsa-miR-1226-3p, hsa-miR-1228-3p, hsa-miR-122b-3p, hsa-miR-1237-5p, hsa-miR-124-3p, hsa-miR-1245a, hsa-miR-1247-3p,
hsa-miR-125a-5p, hsa-miR-125b-5p, hsa-miR-1260a, hsa-miR-1260b, hsa-miR-1273h-5p, hsa-miR-1275, hsa-miR-1289, hsa-miR-129-5p, hsa-miR-1296-3p, hsa-miR-1297, hsa-miR-1304-5p, hsa-miR-1306-5p, hsa-miR-130a-3p, hsa-miR-130a-5p, hsa-miR-130b-3p, hsa-miR-130b-5p, hsa-miR-1322, hsa-miR-1323, hsa-miR-1343-3p, hsa-miR-1343-5p, hsa-miR-141-3p, hsa-miR-141-5p, hsa-miR-142-5p, hsa-miR-1468-3p, hsa-miR-149-5p,
hsa-miR-150-5p, hsa-miR-155-5p, hsa-miR-15b-5p, hsa-miR-16-5p, hsa-miR-17-5p, hsa-miR-181a-5p, hsa-miR-181b-5p, hsa-miR-181c-5p, hsa-miR-181d-5p, hsa-miR-1827, hsa-miR-185-5p, hsa-miR-186-3p, hsa-miR-186-5p, hsa-miR-188-3p, hsa-miR-18a-3p, hsa-miR-1909-5p, hsa-miR-1910-5p, hsa-miR-192-5p, hsa-miR-193a-3p, hsa-miR-193b-3p, hsa-miR-194-3p, hsa-miR-197-3p, hsa-miR-1976, hsa-miR-198, hsa-miR-19a-3p,
hsa-miR-19b-3p, hsa-miR-203a-3p, hsa-miR-203b-3p, hsa-miR-205-5p, hsa-miR-20a-3p, hsa-miR-20a-5p, hsa-miR-20b-5p, hsa-miR-21-3p, hsa-miR-21-5p, hsa-miR-2113, hsa-miR-212-5p, hsa-miR-218-5p, hsa-miR-2278, hsa-miR-23a-3p, hsa-miR-23a-5p, hsa-miR-23b-3p, hsa-miR-23b-5p, hsa-miR-23c, hsa-miR-24-3p, hsa-miR-2682-5p, hsa-miR-26a-5p, hsa-miR-26b-3p, hsa-miR-26b-5p, hsa-miR-27a-3p, hsa-miR-27b-3p,
hsa-miR-301a-3p, hsa-miR-301b-3p, hsa-miR-302a-3p, hsa-miR-302b-3p, hsa-miR-302b-5p, hsa-miR-302c-3p, hsa-miR-302c-5p, hsa-miR-302d-3p, hsa-miR-302d-5p, hsa-miR-302e, hsa-miR-3074-5p, hsa-miR-30a-3p, hsa-miR-30a-5p, hsa-miR-30b-3p, hsa-miR-30b-5p, hsa-miR-30c-1-3p, hsa-miR-30c-2-3p, hsa-miR-30c-5p, hsa-miR-30d-3p, hsa-miR-30d-5p, hsa-miR-30e-3p, hsa-miR-30e-5p, hsa-miR-3116, hsa-miR-3127-3p, hsa-miR-3133,
hsa-miR-3149, hsa-miR-3150a-3p, hsa-miR-3156-3p, hsa-miR-3160-3p, hsa-miR-3175, hsa-miR-3177-5p, hsa-miR-3178, hsa-miR-3180, hsa-miR-3180-3p, hsa-miR-3187-3p, hsa-miR-3190-3p, hsa-miR-3196, hsa-miR-3198, hsa-miR-3202, hsa-miR-328-3p, hsa-miR-329-3p, hsa-miR-330-3p, hsa-miR-331-5p, hsa-miR-335-5p, hsa-miR-338-3p, hsa-miR-33b-3p, hsa-miR-340-5p, hsa-miR-345-3p, hsa-miR-34b-5p, hsa-miR-3529-5p,
hsa-miR-3606-3p, hsa-miR-3613-3p, hsa-miR-362-3p, hsa-miR-3665, hsa-miR-3666, hsa-miR-3667-3p, hsa-miR-3679-3p, hsa-miR-3682-5p, hsa-miR-3689a-3p, hsa-miR-3689a-5p, hsa-miR-3689b-3p, hsa-miR-3689b-5p, hsa-miR-3689c, hsa-miR-3689e, hsa-miR-3689f, hsa-miR-3692-5p, hsa-miR-3714, hsa-miR-372-3p, hsa-miR-373-3p, hsa-miR-375-3p, hsa-miR-377-5p, hsa-miR-378a-5p, hsa-miR-379-5p, hsa-miR-3908, hsa-miR-3910,
hsa-miR-3911, hsa-miR-3919, hsa-miR-3927-3p, hsa-miR-3934-5p, hsa-miR-3940-3p, hsa-miR-3941, hsa-miR-3942-5p, hsa-miR-3960, hsa-miR-3973, hsa-miR-3977, hsa-miR-411-5p, hsa-miR-423-5p, hsa-miR-4257, hsa-miR-4262, hsa-miR-4267, hsa-miR-4272, hsa-miR-4279, hsa-miR-4282, hsa-miR-4284, hsa-miR-4291, hsa-miR-4292, hsa-miR-4294, hsa-miR-4295, hsa-miR-4297, hsa-miR-4300,
hsa-miR-4301, hsa-miR-4306, hsa-miR-4308, hsa-miR-4309, hsa-miR-4310, hsa-miR-4319, hsa-miR-4324, hsa-miR-4325, hsa-miR-4327, hsa-miR-4435, hsa-miR-4438, hsa-miR-4446-5p, hsa-miR-4447, hsa-miR-4451, hsa-miR-4455, hsa-miR-4458, hsa-miR-4465, hsa-miR-4467, hsa-miR-4472, hsa-miR-4477a, hsa-miR-4486, hsa-miR-4488, hsa-miR-4495, hsa-miR-449c-5p, hsa-miR-4500,
hsa-miR-4501, hsa-miR-4503, hsa-miR-4504, hsa-miR-450b-3p, hsa-miR-4519, hsa-miR-4524a-3p, hsa-miR-4524b-3p, hsa-miR-4525, hsa-miR-4533, hsa-miR-4539, hsa-miR-454-3p, hsa-miR-455-3p, hsa-miR-4632-3p, hsa-miR-4633-3p, hsa-miR-4644, hsa-miR-4649-3p, hsa-miR-4650-3p, hsa-miR-4661-5p, hsa-miR-4665-5p, hsa-miR-4676-5p, hsa-miR-4678, hsa-miR-4687-5p, hsa-miR-4691-5p, hsa-miR-4697-5p, hsa-miR-4701-5p,
hsa-miR-4703-5p, hsa-miR-4707-3p, hsa-miR-4713-3p, hsa-miR-4719, hsa-miR-4720-3p, hsa-miR-4722-3p, hsa-miR-4723-5p, hsa-miR-4727-5p, hsa-miR-4731-5p, hsa-miR-4732-3p, hsa-miR-4732-5p, hsa-miR-4735-5p, hsa-miR-4736, hsa-miR-4753-3p, hsa-miR-4756-3p, hsa-miR-4757-5p, hsa-miR-4760-3p, hsa-miR-4762-5p, hsa-miR-4763-5p, hsa-miR-4766-3p, hsa-miR-4769-3p, hsa-miR-4775, hsa-miR-4778-3p, hsa-miR-4783-3p, hsa-miR-4793-3p,
hsa-miR-4794, hsa-miR-4797-5p, hsa-miR-4804-3p, hsa-miR-483-3p, hsa-miR-484, hsa-miR-485-5p, hsa-miR-488-3p, hsa-miR-495-3p, hsa-miR-496, hsa-miR-5001-3p, hsa-miR-5008-5p, hsa-miR-5010-3p, hsa-miR-5010-5p, hsa-miR-5011-3p, hsa-miR-506-3p, hsa-miR-508-5p, hsa-miR-5089-5p, hsa-miR-513a-3p, hsa-miR-513b-5p, hsa-miR-513c-3p, hsa-miR-514a-3p, hsa-miR-514b-3p, hsa-miR-515-3p, hsa-miR-515-5p, hsa-miR-5189-3p,
hsa-miR-518a-5p, hsa-miR-519a-3p, hsa-miR-519b-3p, hsa-miR-519c-3p, hsa-miR-519d-3p, hsa-miR-519d-5p, hsa-miR-519e-3p, hsa-miR-519e-5p, hsa-miR-520a-3p, hsa-miR-520a-5p, hsa-miR-520b-3p, hsa-miR-520c-3p, hsa-miR-520d-3p, hsa-miR-520e-3p, hsa-miR-520g-3p, hsa-miR-520h, hsa-miR-525-5p, hsa-miR-527, hsa-miR-532-3p, hsa-miR-541-3p, hsa-miR-542-3p, hsa-miR-544a, hsa-miR-544b, hsa-miR-548a-3p, hsa-miR-548a-5p,
hsa-miR-548ab, hsa-miR-548ad-5p, hsa-miR-548ae-5p, hsa-miR-548aj-5p, hsa-miR-548ak, hsa-miR-548am-5p, hsa-miR-548ap-5p, hsa-miR-548aq-5p, hsa-miR-548ar-3p, hsa-miR-548ar-5p, hsa-miR-548as-3p, hsa-miR-548as-5p, hsa-miR-548au-5p, hsa-miR-548av-3p, hsa-miR-548aw, hsa-miR-548ay-5p, hsa-miR-548az-3p, hsa-miR-548b-5p, hsa-miR-548bb-5p, hsa-miR-548c-5p, hsa-miR-548d-5p, hsa-miR-548e-3p, hsa-miR-548f-3p, hsa-miR-548f-5p, hsa-miR-548g-5p,
hsa-miR-548h-5p, hsa-miR-548i, hsa-miR-548j-5p, hsa-miR-548l, hsa-miR-548n, hsa-miR-548o-3p, hsa-miR-548o-5p, hsa-miR-548s, hsa-miR-548w, hsa-miR-548x-5p, hsa-miR-548y, hsa-miR-552-3p, hsa-miR-552-5p, hsa-miR-5581-5p, hsa-miR-5586-3p, hsa-miR-5589-5p, hsa-miR-559, hsa-miR-5590-3p, hsa-miR-5591-5p, hsa-miR-561-3p, hsa-miR-568, hsa-miR-5680, hsa-miR-5688, hsa-miR-5692a, hsa-miR-5693,
hsa-miR-5695, hsa-miR-5698, hsa-miR-570-3p, hsa-miR-575, hsa-miR-588, hsa-miR-590-3p, hsa-miR-600, hsa-miR-603, hsa-miR-6069, hsa-miR-6071, hsa-miR-6077, hsa-miR-6086, hsa-miR-6089, hsa-miR-6090, hsa-miR-6134, hsa-miR-615-3p, hsa-miR-619-5p, hsa-miR-625-5p, hsa-miR-626, hsa-miR-638, hsa-miR-642a-3p, hsa-miR-642b-3p, hsa-miR-6499-3p, hsa-miR-6499-5p, hsa-miR-6500-5p,
hsa-miR-6501-3p, hsa-miR-6504-3p, hsa-miR-6506-5p, hsa-miR-6507-5p, hsa-miR-6508-5p, hsa-miR-6512-3p, hsa-miR-6513-3p, hsa-miR-6515-3p, hsa-miR-6516-5p, hsa-miR-652-3p, hsa-miR-654-5p, hsa-miR-656-5p, hsa-miR-661, hsa-miR-664a-5p, hsa-miR-670-5p, hsa-miR-6720-5p, hsa-miR-6721-5p, hsa-miR-6726-5p, hsa-miR-6727-3p, hsa-miR-6731-5p, hsa-miR-6738-3p, hsa-miR-6741-3p, hsa-miR-6742-3p, hsa-miR-6744-3p, hsa-miR-6747-3p,
hsa-miR-6749-3p, hsa-miR-6750-3p, hsa-miR-6752-3p, hsa-miR-6756-3p, hsa-miR-676-5p, hsa-miR-6760-5p, hsa-miR-6763-5p, hsa-miR-6765-3p, hsa-miR-6777-5p, hsa-miR-6778-3p, hsa-miR-6779-5p, hsa-miR-6780a-5p, hsa-miR-6783-3p, hsa-miR-6788-5p, hsa-miR-6791-5p, hsa-miR-6792-3p, hsa-miR-6792-5p, hsa-miR-6799-5p, hsa-miR-6800-3p, hsa-miR-6807-5p, hsa-miR-6813-3p, hsa-miR-6816-5p, hsa-miR-6817-3p, hsa-miR-6817-5p, hsa-miR-6823-5p,
hsa-miR-6825-5p, hsa-miR-6826-3p, hsa-miR-6827-5p, hsa-miR-6831-5p, hsa-miR-6832-5p, hsa-miR-6833-5p, hsa-miR-6835-3p, hsa-miR-6838-3p, hsa-miR-6846-5p, hsa-miR-6847-5p, hsa-miR-6848-5p, hsa-miR-6849-3p, hsa-miR-6850-3p, hsa-miR-6852-5p, hsa-miR-6868-3p, hsa-miR-6870-5p, hsa-miR-6871-5p, hsa-miR-6873-3p, hsa-miR-6874-5p, hsa-miR-6875-3p, hsa-miR-6876-3p, hsa-miR-6878-3p, hsa-miR-6878-5p, hsa-miR-6880-5p, hsa-miR-6882-3p,
hsa-miR-6884-5p, hsa-miR-6885-3p, hsa-miR-6889-5p, hsa-miR-6894-3p, hsa-miR-7-1-3p, hsa-miR-7-2-3p, hsa-miR-7-5p, hsa-miR-7108-3p, hsa-miR-7110-3p, hsa-miR-7111-5p, hsa-miR-7113-3p, hsa-miR-7151-3p, hsa-miR-7157-5p, hsa-miR-744-5p, hsa-miR-7515, hsa-miR-759, hsa-miR-766-3p, hsa-miR-769-3p, hsa-miR-7844-5p, hsa-miR-7854-3p, hsa-miR-7974, hsa-miR-7977, hsa-miR-8055, hsa-miR-8062, hsa-miR-8067,
hsa-miR-8072, hsa-miR-8076, hsa-miR-8079, hsa-miR-8085, hsa-miR-8485, hsa-miR-874-5p, hsa-miR-877-3p, hsa-miR-887-5p, hsa-miR-892b, hsa-miR-892c-5p, hsa-miR-9-3p, hsa-miR-920, hsa-miR-92a-3p, hsa-miR-93-3p, hsa-miR-93-5p, hsa-miR-939-3p, hsa-miR-939-5p, hsa-miR-95-5p, hsa-miR-98-5p
